# GOMF_DNA_BINDING_BENDING

Organism: Mus musculus
Source: MSigDB 2026.2.Mm, GO molecular function

DNA binding, bending

Members (18):
- Trex1 (three prime repair exonuclease 1)
- Hmgb2 (high mobility group box 2)
- Hmga2 (high mobility group AT-hook 2)
- Hmgb3 (high mobility group box 3)
- Foxc1 (forkhead box C1)
- Hhex (hematopoietically expressed homeobox)
- Terf1 (telomeric repeat binding factor 1)
- Sry (sex determining region of Chr Y)
- Parp1 (poly (ADP-ribose) polymerase family, member 1)
- Cebpg (CCAAT/enhancer binding protein gamma)
- Sap30l (SAP30-like)
- Top1 (topoisomerase (DNA) I)
- Top2a (topoisomerase (DNA) II alpha)
- Lef1 (lymphoid enhancer binding factor 1)
- Foxd1 (forkhead box D1)
- Hmgb1 (high mobility group box 1)
- Gata1 (GATA binding protein 1)
- Hmga1 (high mobility group AT-hook 1)

Exact source: GO:0008301
